Organism: Danio rerio
Source: Alliance of Genome Resources disease annotations
Evidence codes: IEA electronic annotation

Associated genes (7):
- cyt1 (type I cytokeratin, enveloping layer): implicated via orthology, IEA based on KRT14 (Hsa)
- krt92 (keratin 92): implicated via orthology, IEA based on KRT14 (Hsa)
- krt97 (keratin 97): implicated via orthology, IEA based on KRT14 (Hsa)
- krt96 (keratin 96): implicated via orthology, IEA based on KRT14 (Hsa)
- cyt1l (type I cytokeratin, enveloping layer, like): implicated via orthology, IEA based on KRT14 (Hsa)
- krt17 (keratin 17): implicated via orthology, IEA based on KRT14 (Hsa)
- krt91 (keratin 91): implicated via orthology, IEA based on KRT14 (Hsa)

Disease: dermatopathia pigmentosa reticularis
An ectodermal dysplasia characterized by reticulate hyperpigmentation, noncicatricial alopecia, and onychodystrophy that has material basis in heterozygous mutation in the KRT14 gene on chromosome 17q21.2.
Identifier: DOID:0111342
Synonyms: DPR
Parent terms: is a autosomal dominant disease; is a ectodermal dysplasia; is a nail disease; is a Hyperpigmentation; is a Skin Neoplasms; is a alopecia
